Phenotype: abnormal lymphocyte anergy
Species: Mus musculus
Database: Mouse Genome Informatics, Mammalian Phenotype annotations of single-gene genotypes
Description: anomaly in the process of establishing a state of functional inactivation of self-reactive lymphocytes
Identifier: MP:0005004
Synonyms: abnormal anergy; abnormal clonal anergy
Parent terms: is a abnormal immune tolerance
Child terms with annotated genes: abnormal B cell anergy (1); abnormal T cell anergy (4)

Genes whose perturbation gives this phenotype (2):
- Dgkz (diacylglycerol kinase zeta): Dgkz<tm1Gak>/Dgkz<tm1Gak> PMID:17028587
- Dgka (diacylglycerol kinase, alpha): Dgka<tm1Xpz>/Dgka<tm1Xpz> PMID:17028587

Further genes annotated to more specific terms (5):
- Rnf128 (ring finger protein 128)
- Dtx1 (deltex 1, E3 ubiquitin ligase)
- Cd22 (CD22 antigen)
- Btla (B and T lymphocyte associated)
- Cd5 (CD5 antigen)
